Organism: Homo sapiens
Source: ChIP-Atlas target genes
Method: ChIP-seq peaks within 5 kb of the transcription start site, averaged over public experiments; at most 1,000 genes are listed

Genes ranked by mean peak score (124):
- COL23A1 (collagen type XXIII alpha 1 chain)
- MTRNR2L1 (MT-RNR2 like 1 (pseudogene))
- FRG2C (FSHD region gene 2 family member C)
- PMF1-BGLAP (PMF1-BGLAP readthrough)
- PMF1 (polyamine modulated factor 1)
- DUX4 (double homeobox 4)
- FRG2 (FSHD region gene 2)
- SNX16 (sorting nexin 16)
- MTRNR2L2 (MT-RNR2 like 2 (pseudogene))
- MSH3 (mutS homolog 3)
- DHFR (dihydrofolate reductase)
- MTRNR2L8 (MT-RNR2 like 8 (pseudogene))
- H4C15 (H4 clustered histone 15)
- H4C14 (H4 clustered histone 14)
- OPRL1 (opioid related nociceptin receptor 1)
- LKAAEAR1 (LKAAEAR motif containing 1)
- EPN1 (epsin 1)
- H1-2 (H1.2 linker histone, cluster member)
- H2BC5 (H2B clustered histone 5)
- H1-4 (H1.4 linker histone, cluster member)
- MAMDC2 (MAM domain containing 2)
- FAM240C (family with sequence similarity 240 member C)
- H3C15 (H3 clustered histone 15)
- H3C14 (H3 clustered histone 14)
- H2AC19 (H2A clustered histone 19)
- H2AC18 (H2A clustered histone 18)
- H2BC11 (H2B clustered histone 11)
- H2AC11 (H2A clustered histone 11)
- H3C13 (H3 clustered histone 13)
- H2BC21 (H2B clustered histone 21)
- H2BC18 (H2B clustered histone 18)
- H2AC21 (H2A clustered histone 21)
- H2AC20 (H2A clustered histone 20)
- H4C2 (H4 clustered histone 2)
- H3C2 (H3 clustered histone 2)
- H2AC4 (H2A clustered histone 4)
- RGPD2 (RANBP2 like and GRIP domain containing 2)
- RGPD1 (RANBP2 like and GRIP domain containing 1)
- H3C4 (H3 clustered histone 4)
- H2BC7 (H2B clustered histone 7)
- H2AC7 (H2A clustered histone 7)
- USP17L5 (ubiquitin specific peptidase 17 like family member 5)
- USP17L30 (ubiquitin specific peptidase 17 like family member 30)
- USP17L29 (ubiquitin specific peptidase 17 like family member 29)
- USP17L28 (ubiquitin specific peptidase 17 like family member 28)
- USP17L27 (ubiquitin specific peptidase 17 like family member 27)
- USP17L26 (ubiquitin specific peptidase 17 like family member 26)
- USP17L25 (ubiquitin specific peptidase 17 like family member 25)
- USP17L24 (ubiquitin specific peptidase 17 like family member 24)
- UCKL1 (uridine-cytidine kinase 1 like 1)
- OSGIN1 (oxidative stress induced growth inhibitor 1)
- DDAH1 (dimethylarginine dimethylaminohydrolase 1)
- CCN1 (cellular communication network factor 1)
- H4C11 (H4 clustered histone 11)
- H4C12 (H4 clustered histone 12)
- H2BC12 (H2B clustered histone 12)
- H2AC12 (H2A clustered histone 12)
- WDR74 (WD repeat domain 74)
- H2BC4 (H2B clustered histone 4)
- H2AC6 (H2A clustered histone 6)
- H4C5 (H4 clustered histone 5)
- CDKN1A (cyclin dependent kinase inhibitor 1A)
- POLDIP3 (DNA polymerase delta interacting protein 3)
- H2BC12L (H2B clustered histone 12 like)
- NGB (neuroglobin)
- ACTB (actin beta)
- LINGO1 (leucine rich repeat and Ig domain containing 1)
- FAM163B (family with sequence similarity 163 member B)
- FIBP (FGF1 intracellular binding protein)
- CCDC85B (coiled-coil domain containing 85B)
- CCDC200 (coiled-coil domain containing 200)
- JUNB (JunB proto-oncogene, AP-1 transcription factor subunit)
- NFKBIZ (NFKB inhibitor zeta)
- GADD45B (growth arrest and DNA damage inducible beta)
- FZD1 (frizzled class receptor 1)
- EGR1 (early growth response 1)
- H2BC6 (H2B clustered histone 6)
- H4C8 (H4 clustered histone 8)
- FLNA (filamin A)
- H3C10 (H3 clustered histone 10)
- H2BC14 (H2B clustered histone 14)
- H2BC13 (H2B clustered histone 13)
- H2AC14 (H2A clustered histone 14)
- H2AC13 (H2A clustered histone 13)
- DUSP1 (dual specificity phosphatase 1)
- CCN2 (cellular communication network factor 2)
- TMEM259 (transmembrane protein 259)
- CNN2 (calponin 2)
- SDC4 (syndecan 4)
- RPL36 (ribosomal protein L36)
- UBC (ubiquitin C)
- POLR3E (RNA polymerase III subunit E)
- NFKBIA (NFKB inhibitor alpha)
- CTDP1 (CTD phosphatase 1)
- ADAP1 (ArfGAP with dual PH domains 1)
- NEU4 (neuraminidase 4)
- PKM (pyruvate kinase M1/2)
- MAN2B2 (mannosidase alpha class 2B member 2)
- IER5 (immediate early response 5)
- DNAJB1 (DnaJ heat shock protein family (Hsp40) member B1)
- SOCS3 (suppressor of cytokine signaling 3)
- H2AX (H2A.X variant histone)
- SLF1 (SMC5/6 complex localization factor 1)
- KIAA0825 (KIAA0825)
- HNRNPA2B1 (heterogeneous nuclear ribonucleoprotein A2/B1)
- CBX3 (chromobox 3)
- SIRT4 (sirtuin 4)
- H4C1 (H4 clustered histone 1)
- H3C1 (H3 clustered histone 1)
- H1-1 (H1.1 linker histone, cluster member)
- GAPDH (glyceraldehyde-3-phosphate dehydrogenase)
- TSPAN10 (tetraspanin 10)
- NPLOC4 (NPL4 homolog, ubiquitin recognition factor)
- SDHD (succinate dehydrogenase complex subunit D)
- DHRS2 (dehydrogenase/reductase 2)
- IER3 (immediate early response 3)
- FLOT1 (flotillin 1)
- TRAF7 (TNF receptor associated factor 7)
- ARHGDIA (Rho GDP dissociation inhibitor alpha)
- BCL2L11 (BCL2 like 11)
- ZNFX1 (zinc finger NFX1-type containing 1)
- SNAPC1 (small nuclear RNA activating complex polypeptide 1)
- MYH9 (myosin heavy chain 9)
- MCL1 (MCL1 apoptosis regulator, BCL2 family member)

Factor: DKC1 (dyskerin pseudouridine synthase 1)
